Organism: Homo sapiens
Source: Harmonizome dataset Kinase Library Serine Threonine Kinome Atlas
Set type: kinase
Association: substrate-kinase associations from high-thorughput phosphoproteomics data
Measurement: protein phosphorylation by PSPA

Genes (100):
PGM1 PFDN4 ISCU TNS3 EIF4G3 ATF4 BSN ARHGAP30 KCNJ3 LMO7 TIAM1 KIF23 PLEKHM3 CDK17 PPP1R12A SCLT1 GALNT2 R3HCC1 PPIP5K1 SENP7 REM2 SPHK2 SKIC2 PIKFYVE RRAD
ZDHHC8 SELENON KIAA1614 MYO18A SHROOM4 ZNF609 USP40 SCEL PIM3 KIF13A KIF13B CFTR NAV1 HDGFL2 KMT2D AKAP5 SHC3 RAB11FIP2 SP140 CERT1 MTMR4 RABEP1 NAA35 RANBP1 SPTAN1
TC2N KCNN3 CHMP1A KCTD20 ITSN2 TDP1 ATAD2 AJM1 DVL3 JAKMIP1 MAPKBP1 DSP DENND1A TP53I11 ADCY6 RGS3 NCOA6 KLC2 KLC3 KLC4 DOCK7 FAM91A1 UVSSA HERC4 SYNE2
ZNRF2 RELCH KANK2 AKAP11 SH2D3C NOP58 NOP56 HECW2 EPN2 PIK3R1 EIF3M ARFGEF1 NAV2 PLA2G4C FLNA HDAC7 RGS10 NUP98 APC NSUN5 TMCC3 NEK6 NEK3 CCDC88B INPP5E

Gene set: MARK2
MAP/microtubule affinity-regulating kinase 2. This gene encodes a member of the Par-1 family of serine/threonine protein kinases. The protein is an important regulator of cell polarity in epithelial and neuronal cells, and also controls the stability of microtubules through phosphorylation and inactivation of several microtubule-associating proteins. The protein localizes to cell membranes. Multiple transcript variants encoding different isoforms have been found for this gene. [provided by RefSeq, Jul 2009] (NCBI Entrez Gene Database, 2011)
